Organism: Homo sapiens
Source: Harmonizome dataset HMDB Metabolites of Enzymes
Set type: metabolite
Association: protein-metabolite associations by manual literature curation
Measurement: association by literature curation

Genes (34):
APOA1, APOA4, APOA5, APOB, APOC3, APOE, CD36, CEL, CES1, CETP, CPT1A, CPT1B, CPT2, DGAT1, DGAT2, LIPA, LIPC, LIPE, LIPF, LIPG, LPL, MGLL, MOGAT1, MOGAT2, MOGAT3,
MTTP, P4HB, PLB1, PNLIP, PNLIPRP1, PNLIPRP2, PNPLA3, PNPLA4, SLC27A1

Gene set: TG(18:0/22:1(13Z)/22:4(7Z,10Z,13Z,16Z))
Link: http://www.hmdb.ca/metabolites/HMDB45037
